Organism: Homo sapiens
Source: Harmonizome dataset HMDB Metabolites of Enzymes
Set type: metabolite
Association: protein-metabolite associations by manual literature curation
Measurement: association by literature curation

Genes (39):
- PIGC (phosphatidylinositol glycan anchor biosynthesis class C)
- CD1E (CD1e molecule)
- PIGB (phosphatidylinositol glycan anchor biosynthesis class B)
- PIGG (phosphatidylinositol glycan anchor biosynthesis class G (EMM blood group))
- B3GALT5 (beta-1,3-galactosyltransferase 5)
- CPTP (ceramide-1-phosphate transfer protein)
- PIGX (phosphatidylinositol glycan anchor biosynthesis class X)
- PIGA (phosphatidylinositol glycan anchor biosynthesis class A)
- GM2A (ganglioside GM2 activator)
- PIGQ (phosphatidylinositol glycan anchor biosynthesis class Q)
- LBP (lipopolysaccharide binding protein)
- PIGN (phosphatidylinositol glycan anchor biosynthesis class N)
- GBA2 (glucosylceramidase beta 2)
- CD1C (CD1c molecule)
- CD1D (CD1d molecule)
- PLEKHA8 (pleckstrin homology domain containing A8)
- PIGT (phosphatidylinositol glycan anchor biosynthesis class T)
- CD1A (CD1a molecule)
- PIGK (phosphatidylinositol glycan anchor biosynthesis class K)
- PIGF (phosphatidylinositol glycan anchor biosynthesis class F)
- PIGM (phosphatidylinositol glycan anchor biosynthesis class M)
- PIGY (phosphatidylinositol glycan anchor biosynthesis class Y)
- GLTPD2 (glycolipid transfer protein domain containing 2)
- GLTP (glycolipid transfer protein)
- PIGZ (phosphatidylinositol glycan anchor biosynthesis class Z (Gwada blood group))
- PIGP (phosphatidylinositol glycan anchor biosynthesis class P)
- NPC2 (NPC intracellular cholesterol transporter 2)
- PIGH (phosphatidylinositol glycan anchor biosynthesis class H)
- GPAA1 (glycosylphosphatidylinositol anchor attachment 1)
- PLEKHA8P1 (pleckstrin homology domain containing A8 pseudogene 1)
- PIGS (phosphatidylinositol glycan anchor biosynthesis class S)
- PIGO (phosphatidylinositol glycan anchor biosynthesis class O)
- PIGV (phosphatidylinositol glycan anchor biosynthesis class V)
- CD1B (CD1b molecule)
- PIGU (phosphatidylinositol glycan anchor biosynthesis class U)
- B3GNT5 (UDP-GlcNAc:betaGal beta-1,3-N-acetylglucosaminyltransferase 5)
- GBGT1 (globoside alpha-1,3-N-acetylgalactosaminyltransferase 1 (FORS blood group))
- PIGW (phosphatidylinositol glycan anchor biosynthesis class W)
- PIGL (phosphatidylinositol glycan anchor biosynthesis class L)

Gene list: Ganglioside GT1c (d18:1/22:0)
Link: http://www.hmdb.ca/metabolites/HMDB12014
